microRNA set: Chromosome UScaf1855
Species: Sus scrofa
Database: miEAA, miRBase Chromosomes precursor

microRNAs (1):
- ssc-mir-151
